Organism: Homo sapiens
Source: Probes & Drugs

Targets (4):
- ALDH1A1 (aldehyde dehydrogenase 1 family member A1): biochemical pActivity 4.85
- HPGD (15-hydroxyprostaglandin dehydrogenase): biochemical pActivity 4.55
- KDM4E (lysine demethylase 4E): biochemical pActivity 4.55
- PTPN11 (protein tyrosine phosphatase non-receptor type 11): biochemical pActivity 4.7

Compound: PD231401
